GO term: angiogenesis involved in wound healing
Species: Macaca mulatta
Database: Gene Ontology annotations
Description: Blood vessel formation when new vessels emerge from the proliferation of pre-existing blood vessels and contribute to the series of events that restore integrity to a damaged tissue, following an injury.
Identifier: GO:0060055
Parent terms: is a angiogenesis; part of wound healing
Child terms with annotated genes: vascular wound healing (8)
Aspect: biological process
Evidence codes: IBA biological aspect of ancestor; IEA electronic annotation

Genes annotated directly (2):
- PRCP (prolylcarboxypeptidase): involved in, IBA
- HPSE (heparanase): involved in, IBA; IEA

Further genes annotated to more specific terms (7):
- CD34 (CD34 molecule)
- GATA2 (GATA binding protein 2)
- KDR (kinase insert domain receptor)
- MCAM (melanoma cell adhesion molecule)
- NDNF (neuron derived neurotrophic factor)
- NPR2 (natriuretic peptide receptor 2)
- VEGFA (vascular endothelial growth factor A)
